intellectual developmental disorder, autosomal dominant 33
Homo sapiens, GenCC gene-disease validity submissions

Identifier: MONDO:0014580

Genes (1):
- DPP6 (dipeptidyl peptidase like 6): limited (autosomal dominant, Ambry Genetics); limited (unknown, Labcorp Genetics (formerly Invitae)) PMID:23832105; limited (autosomal dominant, PanelApp Australia) PMID:23832105
